Organism: Arabidopsis thaliana
Source: Plant Cistrome DAP-seq (O'Malley et al. 2016)
Assay: DAP-seq on PCR-amplified, unmethylated leaf genomic DNA
Peaks: 2163
Target rule: peak summit from 1,000 bp upstream to 200 bp downstream of the gene start

Genes with a peak near their start (918):
AACT1, AAP3, ABCB13, ABCB15, ABCB6, ABCC3, ABCC4, ABO5, ACHT5, ADF5, AGD9, AGL15, AGL62, AGO3, AGP9, AIRP2, ALDH2B4, ALL1, alpha-ADR, AN, ANL2, APK3, APL4, APRL6, AREB3,
ARF3, ARF4, ARL2, AT-HSFB2B, AT1G01073, AT1G01080, AT1G01830, AT1G01840, AT1G03280, AT1G03720, AT1G04320, AT1G04430, AT1G04684, AT1G05140, AT1G05710, AT1G06137, AT1G06149, AT1G06340, AT1G06360, AT1G06440, AT1G06450, AT1G06840, AT1G07200, AT1G07480, AT1G07650,
AT1G08050, AT1G08165, AT1G08315, AT1G09040, AT1G09320, AT1G10120, AT1G10750, AT1G11160, AT1G11370, AT1G11380, AT1G11820, AT1G13380, AT1G13605, AT1G14040, AT1G14460, AT1G14470, AT1G14480, AT1G14518, AT1G14910, AT1G15670, AT1G17340, AT1G18210, AT1G18720, AT1G19010, AT1G19430,
AT1G19600, AT1G20530, AT1G20735, AT1G20800, AT1G20810, AT1G20910, AT1G21090, AT1G21530, AT1G21740, AT1G21800, AT1G21835, AT1G22010, AT1G22600, AT1G24210, AT1G24330, AT1G24735, AT1G26190, AT1G26680, AT1G26790, AT1G27050, AT1G27250, AT1G27900, AT1G28007, AT1G28080, AT1G28305,
AT1G28710, AT1G28740, AT1G28750, AT1G29160, AT1G29950, AT1G29951, AT1G29952, AT1G31240, AT1G31258, AT1G33475, AT1G33680, AT1G36070, AT1G43000, AT1G44020, AT1G45010, AT1G45170, AT1G45180, AT1G48200, AT1G48210, AT1G48598, AT1G48610, AT1G49560, AT1G50325, AT1G50830, AT1G51340,
AT1G51355, AT1G51520, AT1G51970, AT1G52320, AT1G53430, AT1G53625, AT1G54310, AT1G54460, AT1G55210, AT1G55546, AT1G55550, AT1G55800, AT1G55840, AT1G56050, AT1G56418, AT1G57540, AT1G59453, AT1G59550, AT1G61105, AT1G61840, AT1G62045, AT1G62250, AT1G62305, AT1G62310, AT1G62880,
AT1G63510, AT1G63520, AT1G64355, AT1G64700, AT1G64920, AT1G65032, AT1G65481, AT1G65483, AT1G65810, AT1G66760, AT1G66860, AT1G68220, AT1G68430, AT1G69250, AT1G69420, AT1G69572, AT1G69910, AT1G70040, AT1G70470, AT1G70740, AT1G71360, AT1G71870, AT1G72140, AT1G72416, AT1G72580,
AT1G73610, AT1G73900, AT1G74630, AT1G75060, AT1G75070, AT1G75810, AT1G76280, AT1G76620, AT1G76670, AT1G77020, AT1G77060, AT1G77400, AT1G77480, AT1G77890, AT1G78480, AT1G78820, AT1G78865, AT1G78880, AT1G78882, AT1G78890, AT1G79170, AT1G80245, AT1G80450, AT1G80510, AT2G01023,
AT2G01210, AT2G01422, AT2G01970, AT2G03250, AT2G03350, AT2G03740, AT2G03780, AT2G03932, AT2G04070, AT2G05753, AT2G05920, AT2G07687, AT2G08986, AT2G10537, AT2G13900, AT2G14270, AT2G15170, AT2G15270, AT2G17650, AT2G17723, AT2G18180, AT2G19210, AT2G19440, AT2G19540, AT2G19582,
AT2G19850, AT2G21670, AT2G21680, AT2G21860, AT2G22050, AT2G22482, AT2G22730, AT2G22941, AT2G23700, AT2G23940, AT2G24230, AT2G24440, AT2G24700, AT2G25070, AT2G25650, AT2G25790, AT2G25970, AT2G26230, AT2G26380, AT2G27140, AT2G27500, AT2G28140, AT2G28320, AT2G28870, AT2G30160,
AT2G30700, AT2G31820, AT2G32000, AT2G32710, AT2G32788, AT2G33170, AT2G33320, AT2G33509, AT2G34080, AT2G34150, AT2G34585, AT2G35170, AT2G35820, AT2G35880, AT2G36570, AT2G37100, AT2G37600, AT2G38970, AT2G39790, AT2G39851, AT2G40081, AT2G40230, AT2G40233, AT2G40745, AT2G40760,
AT2G41330, AT2G41905, AT2G42690, AT2G42700, AT2G42970, AT2G42975, AT2G43340, AT2G43795, AT2G43945, AT2G44130, AT2G44210, AT2G44670, AT2G45340, AT2G45750, AT2G46200, AT2G47250, AT2G47790, AT2G47960, AT3G01060, AT3G01310, AT3G01660, AT3G01750, AT3G02880, AT3G02910, AT3G03700,
AT3G03770, AT3G04960, AT3G05410, AT3G06142, AT3G06200, AT3G06330, AT3G06890, AT3G07290, AT3G07500, AT3G07540, AT3G08943, AT3G08947, AT3G09380, AT3G10915, AT3G10930, AT3G11860, AT3G12040, AT3G12950, AT3G13240, AT3G13480, AT3G13662, AT3G13990, AT3G14170, AT3G14260, AT3G15420,
AT3G15430, AT3G16220, AT3G16230, AT3G16280, AT3G16330, AT3G16800, AT3G17261, AT3G17800, AT3G18420, AT3G18470, AT3G18640, AT3G19030, AT3G19035, AT3G19790, AT3G19800, AT3G20380, AT3G20898, AT3G21080, AT3G22520, AT3G22720, AT3G22723, AT3G22968, AT3G22970, AT3G23420, AT3G23955,
AT3G23960, AT3G24110, AT3G24700, AT3G25190, AT3G25200, AT3G25590, AT3G25610, AT3G25660, AT3G25700, AT3G25727, AT3G27040, AT3G27050, AT3G27835, AT3G28310, AT3G28540, AT3G28620, AT3G30345, AT3G41979, AT3G42830, AT3G42940, AT3G43402, AT3G43490, AT3G44080, AT3G44220, AT3G45160,
AT3G45248, AT3G45390, AT3G45460, AT3G48060, AT3G48550, AT3G48980, AT3G49142, AT3G49150, AT3G49930, AT3G50120, AT3G50350, AT3G50808, AT3G50810, AT3G51620, AT3G51720, AT3G51750, AT3G52260, AT3G52480, AT3G52900, AT3G54150, AT3G54160, AT3G54270, AT3G54290, AT3G54550, AT3G54570,
AT3G54760, AT3G56760, AT3G56810, AT3G57400, AT3G58770, AT3G58800, AT3G59340, AT3G59350, AT3G59440, AT3G61670, AT3G61790, AT3G61950, AT3G62790, AT3G63240, AT3G66652, AT4G00880, AT4G01020, AT4G03140, AT4G04315, AT4G04670, AT4G05497, AT4G08260, AT4G09160, AT4G09660, AT4G09950,
AT4G09965, AT4G09970, AT4G10650, AT4G10890, AT4G11211, AT4G11560, AT4G11570, AT4G11680, AT4G11690, AT4G13261, AT4G13266, AT4G13580, AT4G13720, AT4G13730, AT4G13990, AT4G14250, AT4G14342, AT4G15160, AT4G17565, AT4G17960, AT4G18840, AT4G19180, AT4G19410, AT4G19530, AT4G23390,
AT4G24420, AT4G25885, AT4G26483, AT4G26490, AT4G26540, AT4G26675, AT4G30940, AT4G31030, AT4G31360, AT4G31460, AT4G31740, AT4G32600, AT4G32820, AT4G33160, AT4G34555, AT4G34588, AT4G35720, AT4G35733, AT4G35987, AT4G36970, AT4G37100, AT4G37180, AT4G37550, AT4G37660, AT4G38780,
AT4G38781, AT4G38790, AT4G39985, AT5G01020, AT5G01030, AT5G01140, AT5G01200, AT5G01660, AT5G01720, AT5G02330, AT5G03820, AT5G03830, AT5G04550, AT5G05790, AT5G06330, AT5G06670, AT5G07040, AT5G07360, AT5G07940, AT5G08400, AT5G09445, AT5G09460, AT5G09461, AT5G09462, AT5G09463,
AT5G10278, AT5G10340, AT5G10350, AT5G10570, AT5G11130, AT5G11990, AT5G12890, AT5G14370, AT5G14495, AT5G15640, AT5G15660, AT5G15845, AT5G15948, AT5G15950, AT5G16360, AT5G16610, AT5G17840, AT5G17847, AT5G17850, AT5G18130, AT5G18980, AT5G19060, AT5G19700, AT5G20060, AT5G20810,
AT5G20860, AT5G21090, AT5G21970, AT5G22310, AT5G22850, AT5G24390, AT5G25240, AT5G26300, AT5G26800, AT5G26848, AT5G37310, AT5G37474, AT5G37900, AT5G38000, AT5G38570, AT5G38760, AT5G40470, AT5G40600, AT5G40855, AT5G40860, AT5G41050, AT5G41060, AT5G41620, AT5G41750, AT5G42200,
AT5G42660, AT5G43200, AT5G43210, AT5G43403, AT5G43535, AT5G43960, AT5G44080, AT5G44565, AT5G44910, AT5G45540, AT5G46010, AT5G46710, AT5G46850, AT5G47060, AT5G47170, AT5G48465, AT5G48657, AT5G48660, AT5G48800, AT5G49850, AT5G50010, AT5G50011, AT5G50012, AT5G50120, AT5G50290,
AT5G50780, AT5G50860, AT5G50900, AT5G50910, AT5G51570, AT5G51880, AT5G51920, AT5G52280, AT5G53020, AT5G53144, AT5G53740, AT5G53750, AT5G55507, AT5G56040, AT5G56430, AT5G56520, AT5G56530, AT5G56790, AT5G56890, AT5G57500, AT5G58640, AT5G59460, AT5G59830, AT5G61330, AT5G61412,
AT5G62080, AT5G62576, AT5G62660, AT5G62780, AT5G62800, AT5G63063, AT5G64030, AT5G64190, AT5G64341, AT5G64342, AT5G64343, AT5G64710, AT5G65000, AT5G65005, AT5G65660, AT5G65920, AT5G66817, AT5G67460, AT5G67490, ATCHX8, ATGP4, ATL4H, ATL9, ATPMEPCRD, ATSERAT3;1,
AUR1, BAM3, BCE2, BKI1, BLT, BPM2, BSK5, BUBR1, bZIP4, BZS1, CASP, CB5-C, CCP2, CDC20.4, CDF2, CHR38, CHX18, CID4, CIL, CKX6, CLE16, CLE41, CLL2, CLPB2, CMPG2,
CNGC15, CO, COL9, CPK13, CRK1, CSD2, CSLD2, CXE12, CYCA1;2, CYCB3;1, CYCD3;3, CYP51G1, CYP702A8, CYP705A12, CYP708A2, CYP715A1, CYP78A9, DAR2, DBP1, DDI1, DGR1, DHDPS1, DL1C, DOF2, DXR,
EB1a, ECIP1, EDA14, EFE, ELF3, ELF4, ELIP2, emb1427, EMB1444, ENODL14, ENODL16, ERD6, ERF104, ERF8, EXL6, EXPA9, FAD2, FAS2, FH6, FIM1, FP6, FQR1, FRD3, FTIP1, FUR1,
FZR2, GAI, GALS1, GATA12, GATA5, GBF6, GH9C2, GID1B, GLR3.6, GLU1, GLX1, GONST4, GRF1, GRF6, GSL11, GSTF10, GSTL3, GSTU25, GSTU3, GTA2, GulLO3, HA11, HAB1, HB22, HDG1,
HGO, HL, HSL1, Hsp70-2, HTA11, ICK3, IDD7, IDN2, ILR1, IQD5, IREG1, IRX15-L, KAN2, KCO3, KCS4, KDTA, KLCR2, KT1, LAC8, LCR, LCR29, LCR57, LCR82, LDA, LGT8,
LHCB2.1, LIP1, LNO1, LOG4, LOL2, LOX3, LST8-2, LUG, LUL4, LUP1, MAKR5, MAP70-2, MAX2, MCA1, MCM5, MEE14, MEE62, MEF3, MES15, MES7, MFP2, MIR157a, MIR166b, MIR397a, MIR862,
MKK4, MLO12, MMT, MNS2, MP, MSD1, mSFC1, MSL6, MT2A, MTO2, MYB22, MYB37, MYB82, MYB84, NAC005, NAC028, NAC050, NAC052, NAC053, NET1C, NF-YC5, NFU1, NGA4, NIK3, NKS1,
NOL, NRAMP2, NRPB3, NUDT5, NUDX25, NUDX27, NVL, OEP7, OMT1, OVA1, OXS2, PAC1, PAP20, PARP1, PBE1, PBL1, PERK8, PEX11C, PFK4, PG1, PID, PIN4, PIN6, PIP1;5, PIP5K9,
PIS2, PMEAMT, PnsB4, POLGAMMA2, PPAN, PRAF1, PSAG, PTM, PUB22, PUX4, PXY, PYD1, QUL2, RAB28, RABA4B, RBL14, RCAR1, REV1, RIP4, RLP29, RLP56, RNEE/G, RNS3, ROC7, RPK2,
RPL12-B, RPS28, RPT6A, RUL1, SAC51, SAP130a, SARK, SCPL15, SD2-5, SETH6, SHN1, SHV3, SKIP5, SKOR, SLD2, SNAP33, SNF4, SON1, SOS3, SP1L2, SP1L4, SPC98, SPDS1, SPK1, SRF7,
STM, SYP112, SYP42, TAPX, TBL14, TBL26, TBL36, TCP20, TIFY8, TLP9, TOC1, TOC132, TOM22-V, TPR2, TRFL6, TRM12, TRM31, TT16, Tudor2, UBC30, UBC35, UBC6, UGE3, UMAMIT9, VDAC2,
VGDH2, VHA-A3, VIP4, VLN4, VPS28-1, WIP3, WOX14, WOX4, WRKY21, WRKY32, WRKY59, WRKY65, XYL4, XYP2, YSL8, YUC9, ZCF61, ZIF1

Regulon: RPP1 binding targets
Family: C2C2dof
Product: Disease resistance protein (TIR-NBS-LRR class) family
GEO sample: GSM1925189
